Organism: Homo sapiens
Source: DisGeNET, all sources
Class: Disease or Syndrome

Score 0.3 or more (125):
ADRB1, GRK2, AGT, AGTR1, ATP2A2, ACE, EDN1, HIF1A, IL6, NOS3, NPPA, NPPB, TNF, PPARGC1A, CCL2, HMOX1, SOD2, MSTN, ADRB3, HTR2B, RAC1, ALB, AVP, CRP, CCN2,
EDNRA, GCG, NRG1, IL1B, NR3C2, PIK3CG, PTH, REN, VEGFA, ADIPOQ, GDF15, PPARG, PPP1R1A, SIRT1, ADRA2C, CYBB, NFE2L2, PTGS2, SLC9A1, TNFRSF1A, NOX4, UCN2, NOS2, SERPINE1, PON1,
PRL, EDNRB, VWF, PEBP1, TLR2, RETN, AVPR2, CS, CSF2, EPHX2, GSK3B, IFNG, CXCL8, NPR1, OLR1, POMC, RBP4, XDH, ACACA, ACADS, CAT, CSF3, CFD, GATM, SOD3,
TNNT2, UCP1, NRIP1, HAND2, ROCK2, ACLY, ADM, ADRB2, APCS, APOC1, ATP1A3, ATP2A1, CALR, CASP3, CIDEA, FASN, GPX4, CXCL2, HSPB1, IGF1, INS, ITGB1, LGALS3, MME, MMP9,
PCK1, PDGFRA, PDPK1, PLAT, PLN, PRKAR2B, MAP2K7, PTGS1, RYR2, SCN5A, SOD1, SOX4, TP53, CSRP3, APLN, FBLN5, DSTN, BAMBI, NOX1, GHRL, TBX20, ACE2, ELOVL6, FIP1L1, KAT8

Score 0.1 to 0.3 (187):
PRKCA, SLC8A1, IL10, ERBB2, IL17A, MTPN, MMP2, CASQ2, NR3C1, MYH6, MYH7, POSTN, SIRT3, HSF1, MMP1, PRKCB, TIMP1, AGTR2, ALOX15, BNIP3, GNAQ, NOS1, NPY, TNFRSF11B, SCD,
ADAM17, PARP1, BCL2, ENG, HMGB1, HP, MAS1, NCAM1, OPA1, P2RX4, FXYD1, TH, TIMP2, UCP3, ARRB1, BAX, DDR1, CX3CR1, ECE1, ERBB4, HTR2A, IL6R, KCNE1, KCNK2, PGF,
PPP1CC, SRI, TIMP4, DYNLL1, CORIN, ACAN, ALOX12, BIRC5, FAS, FASLG, CHRM4, CHRNA4, CYP11B1, DIO3, DNMT1, ENDOG, FKBP1B, FOS, FTH1, LIF, MDH2, MMP8, MMP13, MMP14, MYOD1,
NGFR, PLCD1, PLD2, MED1, GRK1, SCN8A, SELP, UCP2, FOSL1, OGT, BECN1, NOS1AP, TOMM70, RAMP2, NPTXR, RNLS, TUBB, CASP12, CDKN2B-AS1, TCF7L2, SLC39A8, FTO, ACTB, ADRA1A, ADRA2B,
APLNR, AMPD1, ANGPT1, ANGPT2, ZFHX3, ATP2B1, BRS3, VPS51, CA5A, CALCR, MAPK14, CST3, DMD, DNAH8, DPP4, DSPP, CELSR2, GCKR, GH1, GJA1, GLP1R, GPR42, GRK5, IL1A, ITPK1,
LCN2, LIPC, FADS1, LMNA, MYBPC3, PIK3CA, PIK3CB, PIK3CD, PLCG1, PPARA, REG1A, RFC1, S100A1, SLC5A2, SLC6A8, SSTR4, ST2, TGFB1, TLR4, TM7SF2, TNNI3, TTN, TTR, BEST1, SLC30A3,
FGF23, ALDH1A2, ZPR1, BAZ1B, LPAR2, CYTH3, FADS2, BAG3, CELSR1, CERT1, CXCR6, SIK3, GRHL1, POLK, SEMA5B, CHDH, MAML3, ZCCHC8, ANKS1B, ACKR3, CPNE5, SUGP1, FSD1, EHMT1, NUBPL,
C1orf21, FSD1L, ADAMTSL1, CMTM7, OTUD7A, COPD, MIR21, MIR423, ZGLP1, CFAP418-AS1, LINC01782, LIPC-AS1

Score below 0.1, mostly text-mined (1187):
CAD, DECR1, DES, IL18, LEP, APRT, ATM, CYP11B2, HLA-C, KNG1, MFAP1, MUC2, DNM1L, RCBTB1, MARCKSL1, GOLGA6A, MIR25, AGER, AKT1, ALDH2, BDNF, CRK, LOX, MAPK1, SPP1,
STAT3, AIMP2, FZD4, GRAP2, AHSA1, LPAR3, RNF19A, POLDIP2, LGR6, MRGPRX3, MRGPRX4, GPR151, OXER1, GPRC6A, MRGPRX1, VN1R17P, GPR166P, GABPA, GATA4, HGF, MEF2A, SGCD, UTRN, PDE5A, SLC33A1,
UTS2, HAVCR1, HSPB7, KLF15, PGR-AS1, BIN1, CAV3, CHGA, ERCC8, CRMP1, CSH1, CSH2, CTF1, CYP2D6, EGFR, MTOR, HSPA4, HSPA9, IL6ST, MPO, MT-CO2, GNE, PKP2, PRKAA2, SHBG,
SRF, TRPC3, DENR, SELENBP1, MFN2, LRPPRC, DAPK2, CCHCR1, JPH2, PPARGC1B, PCSK9, MIR214, MIR499A, MTCO2P12, SERPINA3, ANXA5, APOE, BRCA1, CD34, CD36, DSP, EPO, IL4, INSRR, LPA,
SMAD3, NFKB1, NPPC, NPR2, PITX2, PRKAA1, PRKD1, PTEN, ATXN1, SDC4, TAC1, TAFAZZIN, TFAM, TNFRSF1B, TRPC6, XBP1, ARHGEF5, TIMELESS, HCN4, FSTL1, MMRN1, BRD4, ANKRD1, CPAP, PPP1R2C,
IL33, MUC16, PRRT2, MIR150, MIR221, MIR34A, MIR665, AAVS1, ACVRL1, GRK3, RND3, AXL, CCK, MS4A1, CDK9, DBP, PTK2B, FOXO3, HCRTR2, NR4A1, TLX2, IGFBP7, MAOA, MB, MAP3K5,
MIF, NPR3, OSM, P2RX1, P2RX7, P2RY2, PENK, ABCB1, SERPINA1, PIN1, PPIA, PTPA, PRKAB1, MAPK8, PSEN1, PTPN1, MOK, RLN2, ROS1, S100B, SLC2A1, SLPI, THBS2, TPI1, TPM1,
TXN, TRPV1, HDAC4, ABCB6, FSTL3, FST, SEMA4D, MORF4, IL37, SETD2, TNNI3K, TNFRSF12A, SCARA3, MOV10L1, KRT20, RBFOX1, TET2, PNPLA2, GINGF2, PINK1, DNER, NLRP3, IL34, SMYD1, RBM20,
CHAMP1, MIR126, MIR146A, MIR199A1, MIR199A2, MIR19A, MIR22, MIR223, CCR2, TLX1NB, ABCA4, ACADM, ACHE, ACR, ACTC1, ADCY6, ALAS2, AKR1B1, ANG, ANXA2, APOA1, APP, ARRB2, STS, ATP2B4,
AVPR1A, HCN2, BDH1, BMI1, BMPR2, BNIP3L, BSG, CAMK2D, CAPN1, CASP1, CHI3L1, CNP, CP, CPB1, CREM, CRH, CRHR2, CRX, CRYGC, CTNNA1, CTNNB1, CTSD, CYP1B1, CYP2J2, DBH,
NQO1, DSG2, DUSP1, S1PR1, ELAVL2, ENPEP, ERN1, FBL, F2RL1, F8, F10, FGF2, FGFR4, VEGFD, FXN, G6PD, GAS6, GHSR, GNB3, GSN, GSR, CFH, HFE, HRC, HSF2,
HSPD1, HTR4, TNC, ICAM1, IGF2, IGFBP4, IGHG3, CXCR2, ILK, CXCL10, INSR, IRF1, ITGA2B, ITPR1, KCNH2, LAMP2, LTBP2, LUM, MECP2, MGP, KMT2A, MMP3, MMP12, MT-CO1, MYLK,
CNOT3, CCN3, NT5E, P2RX3, P2RX5, P2RY1, PCSK6, SERPINA5, PDE3A, PDE4A, PDE4D, PDE9A, PDK1, PIM1, PKD2, MAPK3, PTX3, ROCK1, RPGR, RYR1, CCL19, CCL21, SGK1, SLC5A1, SLC6A2,
SLC9A3, SLN, SMARCA4, STIM1, ZEB1, TGM2, TIMP3, TLR3, TNNC1, TRAF6, TRPC1, TWIST1, SUMO1, UCN, UMOD, VDR, VIP, WNT5A, CXCR4, ARID1A, TNFRSF10B, CFLAR, CCN5, P2RX6, CD163,
PPIG, LONP1, HAND1, GAL3ST1, HDAC9, NR1H4, HDAC5, GDF11, NOD1, RACK1, SPON1, ATG7, SLC35A1, SLCO1B1, CTCF, RIPK3, CHEK2, P2RX2, MPRIP, MLC1, ANGPTL2, NNT, PYCARD, TBK1, DUOX2,
GAL, GP6, UBR5, ISYNA1, SIRT6, LUC7L3, DUOX1, RNF111, CASZ1, QRSL1, MFN1, ADCY10, ERBIN, SLC24A3, BIRC6, HAMP, CREBZF, PRDM16, TMBIM1, GNPTAB, COL18A1, HOPX, NEXN, UCN3, TMTC3,
CRYGEP, RBM24, MIR130B, MIR132, MIR155, MIR18A, MIR195, MIR19B1, MIR210, MIR212, MIR216A, MIR24-1, MIR27B, MIR29B1, MIR29B2, MIR30A, MIR340, MIR342, TRIM72, MIR425, MIR208B, C20orf181, P2RX5-TAX1BP3, CST12P, ABCA1,
ABCB7, ABL1, ABO, ACP5, ACTA2, ACTG1, ACTG2, ADCYAP1, ADCYAP1R1, ADD1, ADORA2A, ADORA2B, JAG1, AHSG, ALCAM, AMBP, ANK2, ANPEP, ANXA6, APOF, XIAP, AQP2, ARG1, RHOA, ARSB,
ARSD, ARSL, ATF3, ATP2A3, ATP5F1A, ALDH7A1, AVPR1B, BAD, BCL2A1, BGLAP, BGN, BMP4, BMPR1A, BRCA2, BTD, TSPO, C3AR1, C5AR1, CA3, CALCA, CAPG, CAST, CASR, CBR3, CD14,
TNFRSF8, SCARB2, CD40, CD44, CD68, CD69, CDH15, CDK8, CDKN1A, CDS1, CETP, CGB3, CHGB, CHRM2, LYST, CIRBP, CISH, CLCN3, CLCNKA, CLU, CMA1, CCR4, CCR5, CCR7, CNN1,
CNR2, COL3A1, COL11A2, KLF6, CPT1A, CPT2, CRABP1, CRHR1, CSE1L, CSF1, CTH, CTNND1, CTRL, CTSB, CTSG, CTSK, CTSS, CYP1A1, CYP2B6, CYP2C19, CYP2E1, CYP3A4, CYP3A5, DAG1, DAO,
DCN, GADD45A, DDT, TIMM8A, DLD, DMPK, DNASE1, DNM2, DNMT3A, DRD2, DUSP2, E2F6, EGR1, EIF4EBP1, ELANE, ELAVL1, EMD, CTTN, ENO2, EPHA3, EYA4, ESR1, ESR2, ESRRA, ETS1,
ETV3, F2, F9, FABP4, FBLN1, FKTN, FDPS, FDXR, FGF4, FGF13, FGFR1, FKBP1A, FKBP1AP1, FKBP1AP2, FKBP1AP3, FKBP1AP4, FOXC1, FOXM1, FOXO1, FLNA, FLT1, FMOD, FN1, FRZB, XRCC6,
GAB1, GAD1, GALNT1, GAPDH, GATA3, GC, GCH1, OPN1MW, GDF2, GFAP, GHRH, CBLIF, GNA12, GOLGB1, GP1BA, CXCR3, UTS2R, GPR17, GPR35, GPT, GRIN1, CXCL1, GSK3A, GSTP1, GUCA2B,
GUSB, H2AX, HADHA, HADH, HDAC2, HDC, HK2, HLA-DQA1, HLA-DRB1, HMBS, HMGB2, HNRNPD, HRH2, PRMT1, HSD11B1, HSPA5, HSPG2, ID2, IGF2R, IGFBP1, IGFBP2, IGFBP5, IKBKB, IL1RN, IL4R,
IL11, IL13RA1, ILF3, ITGB2, ITGB3, ITPR2, ITPR3, JAK2, JARID2, KCNA2, KCND3, KCNK3, KCNQ1, LAD1, LAMC2, LCAT, LDLR, LEPR, LGALS1, LPL, LTBP3, LY75, MAP6, MATN1, MC4R,
CD46, SMCP, MDM2, ME1, MEF2C, MEOX1, MGAT1, MICE, CXCL9, MITF, MAP3K11, AFDN, MMP7, MPI, MRC1, MST1, MTTP, MT-TT, MMUT, MYC, MYF6, MYL2, MYL3, MYL4, MYOC,
PPP1R12A, NAGLU, NDUFAB1, NFATC2, NFATC4, NFE2L1, NFIL3, NGF, NHS, NME3, NNMT, NOTCH1, NOTCH3, NRF1, OGDH, OGN, OPRD1, OPRM1, ORM1, P4HB, FURIN, PAFAH1B1, PAM, PAPPA, PCMT1,
PDC, PDE1C, PDK4, PF4, PFN1, PGK1, PIGF, PITX3, PKD1, PLA2G2A, PLAU, PMP22, POLR2A, PON2, PPA1, PPARD, PPBP, PPID, PPP1CB, PPP1R3A, PPP1R7, PPP2R1A, PPP3CA, PPP5C, PPT1,
NPY4R, SRGN, PRKCD, PKN1, PKN2, MAPK9, MAP2K3, PROC, PRTN3, PSEN2, PTGER4, PTHLH, PTN, PTPN11, PURB, PVALB, RAB1A, RARRES2, RELA, RENBP, RGS2, RGS4, RHD, RNASE3, RORC,
RPE65, RPL32, RRAD, RYR3, S100A8, S100A12, SAT1, SCN7A, CCL5, CX3CL1, SDC1, CXCL12, SELE, SFTPB, SFTPD, SGCA, SGTA, SIX1, SLC4A3, SLC4A1, SLC6A4, SLC12A2, SLC18A3, SLC22A5, SMPD2,
SUMO3, SUMO2, SOAT1, SPARC, SPRR2B, SPTAN1, SPTBN1, SSB, STAT5A, STAT5B, STC1, SULT1E1, STK11, STRN, SYK, SYT1, TAGLN, TEAD1, TERF2, TFPI, TFR2, TFRC, TGFB2, THBS1, THRA,
TJP1, TMSB4X, TOP2B, TPT1, CRISP2, TRAF2, TRAF3, UGT2B7, UVRAG, VCAM1, VCP, VDI, VEGFB, VSNL1, NSD2, WNT1, WNT2, XIST, XRCC1, YY1, YWHAE, PCGF2, ZBTB17, MAP3K12, SCG2,
SLMAP, MANF, REEP5, LAP, TFEB, TCL1A, AKAP1, RBM10, DYSF, IKBKG, PLPP3, STC2, PSMG1, TP63, DGAT1, URI1, TNFSF12, TNFSF10, CDS2, SUCLA2, PROM1, NR1I2, SPHK1, NAE1, WASF1,
CLDN10, HGS, IL33R, MAP3K13, XPR1, IL32, MSC, KL, TSIX, ABCG2, FHL5, PICK1, TBPL1, BCAR1, AKAP12, ISG15, FAM53B, KMT2B, MLEC, PIEZO1, BMS1, MED12, CCS, KCNE2, NR2E3,
HDAC6, ABCC9, NR1H3, COX17, IL18BP, DPP3, PPIF, HIPK3, FRY, NAMPT, RASA4, ATP6AP2, ALYREF, CALCOCO2, STUB1, SPEG, MARCHF6, CNPY2, KLF2, RAPGEF3, YAP1, PRMT5, CIB1, CXCL13, SLU7,
GNLY, SCGN, OGA, YME1L1, TCFL5, PDE10A, LILRB1, SUGT1, FASTK, PRDX3, CKAP4, FERMT2, LILRB4, LIAS, POPDC1, WDHD1, INSL6, MAP4K5, NISCH, USP18, ECD, ACOT7, KLRK1, TRIM32, MON2,
PDS5B, FRMD4B, GPD1L, ARC, PDS5A, NEDD4L, UFL1, TRS-AGA2-3, SF3B1, POFUT1, SLC39A14, RBFOX2, DDAH1, SMUG1, AMACR, PHLDA3, BACE1, OSBP2, IL17RA, DIANPH, BRD1, MTO1, TXN2, PART1, TOR1AIP1,
LRIT1, OPTC, SLC17A5, ITGB1BP2, OPLAH, FOXP1, VPS4A, OXGR1, BMP10, EIF3K, MAT2B, TOR2A, SLCO1B3, SLC27A6, HIPK2, UBE2T, LGALS13, GNL2, RMC1, MDFIC, KCNIP3, KCNIP2, EHD3, EHD2, NOX3,
SYCP3, IL22, AK3, NTM, APIP, RMDN1, ANGPTL4, UBAP1, BFAR, TRPV2, PRKAG2, SUCO, UFM1, GDE1, NBAS, KLF13, NLK, CMPK1, RTEL1, MAP3K20, TPCN1, CNTN5, TLR9, CYTL1, DDIT4,
EGLN1, UGT1A1, TRPM4, MARCHF1, MOCOS, WIPI1, SLC52A1, AGGF1, RMDN3, ADI1, IMPACT, MEG3, SLC30A10, SYBU, ENAH, DCAF6, USE1, BEX1, ZKSCAN7, ZC4H2, YLPM1, METTL3, KCNK13, MAP3K7CL, FAM20C,
CHPT1, PLSCR4, PDSS2, NLN, KCNT1, DPP10, CXCL16, RHOU, MYL7, RBM25, CACNG6, GIGYF1, GORASP1, WNK1, UBE2Z, VKORC1, TMEM109, FKRP, MMP28, MYH14, SHCBP1, CAAP1, ADM2, DGLUCY, ZC3H12A,
CDK5RAP3, TXNDC5, UNC93B1, BCL2L12, EVA1A, TCHP, SPZ1, GTPBP3, ATP5MK, ORAI1, ADO, MLIP, MCU, DPP9, MYLK3, MTG1, TIMM50, ORAI3, MYOCD, CGB5, CGB8, OPN4, TGS1, AZIN2, TXNRD3,
FHAD1, C1QTNF1, OMA1, JAML, JDP2, DNAAF1, MYOM3, CMPK2, RBM45, EMB, SLCO6A1, KLF14, FUNDC1, ASB14, LGALS16, GPBAR1, RMDN2, PPM1K, AMZ1, WBP2NL, SLC30A8, SF3B2, ADAMTS16, PPP1R18, ASXL1,
NLRP6, DHRS7C, PRSS55, TPCN2, RICTOR, NEAT1, EMC10, SYPL2, BTBD8, SLC9C1, FFAR4, C1QTNF9, NRBP2, COL6A4P1, MCIDAS, ACTBL2, GSTK1, KCP, ENHO, MALAT1, NPSR1, MIR100, MIR106B, MIR127, MIR134,
MIR137, MIR142, MIR143, MIR144, MIR145, MIR148A, MIR17, MIR182, MIR183, MIR185, MIR197, MIR199B, MIR20A, MIR200B, MIR208A, MIR23A, MIR296, MIR30C1, MIR30C2, MIR30E, MIR33A, MIR93, MIR99A, TNFSF12-TNFSF13, PLIN5,
POTEKP, LMOD2, MIR148B, MIR324, MIR328, MIR375, MIR409, NRON, POTEM, NCF1, MIR539, MIR92B, MIR650, MIR652, OPN1MW2, RNA18SN5, MIR675, MIR147B, MIR744, TRAP, HLP, MIR1306, NPPA-AS1, BACE1-AS, TMX2-CTNND1,
PPR1, KLRC4-KLRK1, FAME3, MIR4491, LINC-ROR, NPY4R2, OPN1MW3, AK6, LINC02210-CRHR1, PERCC1, PDXDC2P, HEAT2

Disease: Heart failure
UMLS: C0018801
